Organism: Homo sapiens
Source: Enrichr library Rummagene transcription factors
Set type: gene sets mined from supplementary tables of open-access papers
Resource: https://rummagene.com/

Genes (174):
LPP ELL3 CA8 JUNB TSPOAP1 TGIF1 RGS1 ABHD8 IRF1 FURIN SAMD4A FAM78A BATF DRAM1 DIP2C SLC44A1 FAS TUBB2B MYADM ALPK1 HENMT1 ZNF771 SPRR2E CHST2 TRAF2
RASGEF1B SPRR2B CXCR4 NLRC5 DACT1 CD69 DHRS2 MID1IP1 LFNG CARD19 EEF2K COA7 NRN1 SLAMF7 ACSS2 IL2RG MREG AQP3 GDPD5 STX11 LTB SPRR2D DUSP15 SMIM14 POU5F1
NEIL2 ASF1A KCNMA1 MXD1 KIAA1217 KCNQ1 TMTC4 ISG15 IFITM2 CCR7 DUSP5 DYNC1I1 SOX2 CABIN1 TYRO3 GADD45B SOCS3 GPNMB TIFA SERINC2 SMAD7 GNB4 KRT10 IFITM3 MAB21L3
SEC14L1 SIX4 LONRF1 SLIT1 GNG10 SPRR2A CSNK1E TMEM200A EPOP TANGO2 S100A11 TMEM71 ALDOC KLF6 BATF3 GUCA1A ZMIZ1 SLC41A1 NRG4 KIAA2013 TNFAIP2 TUBA1A LGALS3 WHAMM FZD1
POU2F2 GRAMD1B FOS SLC1A3 NCF4 TRIB1 TMEM45A ANKEF1 SPRR2F ZC3H12D HDAC9 TEC ISG20 NEDD9 TUBB2A LENG9 HMOX1 TP63 JAM2 AIM2 ARF3 FAM131C TPTEP2-CSNK1E PRR5 ICAM1
ASTL MPEG1 ICOSLG NR1D1 TMEM184B BLVRA AICDA S100A10 LYSMD2 RGCC FMOD GPER1 LEF1 EFTUD2 TFAP4 SBNO2 PHEX ARPP21 BMP7 PHLDA1 ACBD5 AP1S2 GPR183 FAM89A SLC2A6
GUCA1ANB-GUCA1A SPRR2G ZFP36 NUMBL PTHLH BCL6 JAK3 PDLIM1 UNKL IL4I1 ARID5B PLXNC1 PLXNA2 LDLRAD4 KAT6B STAT3 POU5F1B TLR9 IL10 SLC12A6 LRRC32 SPRED2 PHACTR1 ARHGEF3

Set: PMC9075502-crc-21-0022-s07.xlsx-WT IgM Vs KD IgM-Unnamed 0 AR
Study: PMC9075502
